ZNF8 (zinc finger protein 8)
Homo sapiens, ChEA3 tissue library, cervix

Content: genes co-expressed with the factor in samples of this tissue

Co-expressed genes (300):
CATSPER2, TMEM116, ZNF101, SSTR2, TRAPPC2, ZNF250, ZNF264, TFDP2, GABPB2, C4orf36, UBAP1L, TAF8, GNRHR2, HTN1, TMEM67, SLC27A5, ZNF70, CCDC125, NIBAN3, SEPTIN14, CA5A, CCDC150, CPAMD8, RP11-455G16.1, TMEM41B,
UGT1A1, PARP15, ASB3, HELB, METTL2B, GRAMD4P3, ZNF519, HERC2P8, PDE6A, SLC35E2A, RP11-111M22.2, NUP42, HERC2P5, ORAI2, COX18, SLC36A2, EMC3-AS1, TCEANC2, POLN, MBD5, ILKAP, RP11-153M7.3, HNRNPA1P54, CLN8, BCAS4,
TSLIG3C, KLRD1, COL28A1, AKAP5, OPA3, LRCH3, ATP9B, CNKSR3, SLC19A3, SEC14L6, PDE4C, YIPF4, ZBTB8B, PTPN7, AC004076.7, ZNF487, PEX26, ZDHHC15, PCDHB16, IQCN, SPG7, BCAS3, GSG1, SAR1B, IFT22,
EPHA10, L2HGDH, SRP72P2, ZNF552, ZNF419, RNF125, SYT5, FBXL18, RP11-74M13.4, CCDC144NL, PLEKHM1P1, KANK3, LRMDA, KAT7, NEDD4, C15orf40, GPR4, LRTOMT, AIRIM, ENDOV, COL9A1, SHISA9, SUCLG2P4, SNX29P2, IRAK1BP1,
TMC1, MITD1, PLA2G4D, PRORY, NOTO, GFOD2, TMEM80, GP2, SLFN12L, CHST12, HINFP, KCNH6, LRRC37A5P, AC138517.6, PADI4, DZANK1, THAP6, ZNF670-ZNF695, SNX18P12, PGBD4, CALM2P2, HMGB1P39, WFDC11, DYNC2LI1, TYW5,
UGT2A1, ABCC13, LGALS14, DBF4B, LRRTM4, HYKK, ZNF587, RP11-648O15.1, ZNF432, EXD1, ZSWIM7, ZNF726, CLCN3P1, SLC35D4, BEST3, LIPE, SV2B, FANCD2OS, KCNJ6, ZNF677, DMGDH, CELP, KNG1, AC068044.1, FAM197Y2,
C10orf67, CTD-2349B8.1, ZIM3, SLC39A5, NOS2P3, P2RX2, GDF5-AS1, CH17-125A10.1, ZBTB25, MYH4, HAVCR1, MCHR2, OR7E21P, RP11-417N10.5, GOLGA2P9, CCDC60, ACSBG1, RPL21P122, SNX18P14, MYO18A, AC126365.1, DHODH, ZIC4, TBXA2R, ZNF492,
ZNF439, SULT2A1, KRTAP5-4, MYH13, RILPL1, FAM161A, RAC1P4, SPTSSB, ASPA, ZNF506, RBMXP2, RBSN, FTH1P2, KRT8P24, RP3-499B10.3, CCDC30, KRT18P51, ATP12A, ZNF440, RP1-140J1.4, PPM1D, ODF2L, HNRNPABP1, DEPDC4, AC008132.13,
ZNF652, DNM1P46, ACADSB, TUBA5P, POMT2, RP11-262D11.2, RPSAP46, ST3GAL2, RASL10A, CYCSP35, NOXO1, HNRNPA1P43, RP11-231P20.6, AL354828.2, TTLL10, AS3MT, GLYATL2, OLA1P2, FUT2, PPIAP13, PMCHL2, SUN3, LRRC43, USP32P1, DRC8,
PDE1B, SLC14A1, KCNMB2, FAM227A, OTUD6A, ABCC9, LMOD3, RPL12P42, GUSBP5, BHMT, LYRM4, RDH13, CSKMT, ZFP2, CYB561A3, ASTN2, C12orf60, SFTPB, CTB-134H23.3, KCNA7, ING5, GABRB3, ZNF26, TIPE3, RPS11P6,
TEKT3, PPP1R14BP2, HOOK2, ZNF99, RGS11, RAMP3, DUSP28, DFFB, AC092933.4, CCDC27, ZNF274, RP4-701O16.5, CTB-50L17.14, ZNF397, TLR7, NRL, PCSK2, RP11-805F19.4, DCAF16, IFT20, NPAP1P2, MTFMT, TSPAN19, CCDC24, GCC2,
AC008072.1, RP11-229P13.2, MYL10, TIAL1, GFRAL, CLN3, INSL3, AC074019.2, PCDHB1, NRROS, GDPD1, ZNF321P, GFRA1, WDR93, KCTD19, XXBAC-BCX105G6.12, NBEAP1, ILDR1, MRO, RP5-1000K24.2, RP11-849H4.2, COQ6, DSCAM, PCBD2, MAVS
